# Sterol-sensing domain

Organism: Homo sapiens
Source: Harmonizome dataset InterPro Predicted Protein Domain Annotations
Set type: protein domain
Association: protein-protein domain associations by sequence similarity to domain signatures
Measurement: association by computational motif search

Genes (13):
PTCHD3, NPC1, PTCH2, DISP1, ZDHHC22, NPC1L1, DISP2, DISP3, PTCH1, PTCHD4, PTCHD1, HMGCR, SCAP

Link: https://www.ebi.ac.uk/interpro/entry/IPR000731
